Organism: Homo sapiens
Source: Enrichr library Rare Diseases GeneRIF Gene Lists
Set type: genes associated with a disease
Resource: https://www.ncbi.nlm.nih.gov/gene/about-generif

Genes (19):
- AKR1B1 (aldo-keto reductase family 1 member B)
- ASAH1 (N-acylsphingosine amidohydrolase 1)
- CITED2 (Cbp/p300 interacting transactivator with ED-rich tail 2)
- CYP11A1 (cytochrome P450 family 11 subfamily A member 1)
- CYP11B2 (cytochrome P450 family 11 subfamily B member 2)
- CYP19A1 (cytochrome P450 family 19 subfamily A member 1)
- HNF4A (hepatocyte nuclear factor 4 alpha)
- MC2R (melanocortin 2 receptor)
- NR0B1 (nuclear receptor subfamily 0 group B member 1)
- NR0B2 (nuclear receptor subfamily 0 group B member 2)
- NR1H3 (nuclear receptor subfamily 1 group H member 3)
- NR1H4 (nuclear receptor subfamily 1 group H member 4)
- NR3C1 (nuclear receptor subfamily 3 group C member 1)
- NR5A1 (nuclear receptor subfamily 5 group A member 1)
- NR5A2 (nuclear receptor subfamily 5 group A member 2)
- PBX1 (PBX homeobox 1)
- SAT1 (spermidine/spermine N1-acetyltransferase 1)
- STAR (steroidogenic acute regulatory protein)
- WT1 (WT1 transcription factor)

Gene set: Dosage-sensitive sex reversal
